Organism: Schizosaccharomyces pombe
Source: Gene Ontology annotations
Aspect: molecular function
Evidence codes: IEA electronic annotation; ISS sequence or structural similarity

Genes annotated directly (1):
- grs1 (glycine--tRNA (Gly) ligase Grs1): enables, ISS

Genes annotated directly: enables, IEA (13):
cfr1, esc1, hom2, map1, mbx1, mbx2, rpb11, rpb3, rpc19, rpc40, SPOM_SPAC3F10.12C, sre1, sre2

Further genes annotated to more specific terms (41):
- bur6 (negative cofactor 2 complex subunit Bur6)
- cnp1 (centromere-specific histone H3 CENP-A)
- cnp20 (centromere receptor protein cnp20)
- dpb3 (DNA polymerase epsilon Dpb3)
- dpb4 (DNA polymerase epsilon subunit Dpb4)
- gpd1 (glycerol-3-phosphate dehydrogenase Gpd1)
- gpd2 (glycerol-3-phosphate dehydrogenase Gpd2)
- gsa1 (glutathione synthetase large and small subunit Gsa1)
- hem13 (coproporphyrinogen III oxidase)
- hhf1 (histone H4 h4.1)
- hhf2 (histone H4 h4.2)
- hhf3 (histone H4 h4.3)
- hht1 (histone H3 h3.1)
- hht2 (histone H3 h3.2)
- hht3 (histone H3 h3.3)
- hta1 (histone H2A alpha)
- hta2 (histone H2A beta)
- htb1 (histone H2B Htb1)
- mge1 (GrpE domain-containing chaperone mge1)
- mhf1 (protein mhf1)
- mhf2 (FANCM-MHF complex subunit Mhf2)
- ncb2 (transcription corepressor)
- php3 (CCAAT-binding factor complex subunit Php3)
- php5 (CCAAT-binding factor complex histone fold subunit Php5)
- pht1 (histone H2A.Z-like protein Pht1)
- scm3 (CENP-A histone chaperone Scm3)
- spt3 (SAGA complex subunit Spt3)
- spt7 (SAGA complex bromodomain subunit Spt7)
- sry1 (serine racemase Sry1)
- taf11 (transcription factor TFIID complex subunit Taf11)
- taf12 (SAGA complex/transcription factor TFIID complex subunit A Taf12)
- taf13 (transcription factor TFIID complex subunit Taf13)
- taf3 (transcription factor TFIID complex subunit Taf3)
- taf4 (transcription factor TFIID complex subunit Taf4)
- taf6 (TATA-binding protein-associated factor TAF6)
- taf8 (transcription factor TFIID complex subunit 8)
- taf9 (SAGA complex/transcription factor TFIID complex subunit Taf9)
- taz1 (telomere length regulator)
- tbf1 (DNA-binding factor Trf1)
- trm112 (methyltransferase complex regulatory subunit Trm112)
- wip1 (CENP-W family protein Wip1)

GO term: protein dimerization activity
The formation of a protein dimer, a macromolecular structure consists of two noncovalently associated identical or nonidentical subunits.
Identifier: GO:0046983
Parent terms: is a protein binding
Child terms with annotated genes: protein homodimerization activity (8); protein heterodimerization activity (33)
